Organism: Homo sapiens
Source: Harmonizome dataset HuGE Navigator Gene-Phenotype Associations
Set type: phenotype
Association: gene-phenotype associations by automated GWAS curation
Measurement: genetic association by text-mining

Genes (855):
A4GALT, ABCA1, ABCB1, ABCB11, ABCB4, ABCB7, ABCC1, ABCC10, ABCC12, ABCC2, ABCC3, ABCC4, ABCC5, ABCC6, ABCC8, ABCF1, ABCG2, ABL1, ACKR1, ACKR3, ACSM4, ADAM10, ADAMTS9, ADIPOQ, ADIPOR2,
ADRB2, AGAP2, AGBL5, AGO3, AIM2, AKT1, AKT2, AKT3, ALKBH8, ALX4, ANKRD30A, ANKRD6, ANKRD9, AP2M1, APH1B, APOA1, APOA5, APOB, APOBEC3A, APOBEC3B, APOBEC3G, APOBEC3H, APOC3, APOE, APOL1,
ARF1, ARGLU1, ARHGAP32, ARHGEF12, ARHGEF19, ARPC1A, ASXL2, ATG12, ATG16L2, ATG7, ATM, ATP6V0A1, AZU1, BAHD1, BCL6, BCL9, BCRP1, BDNF, BID, BMX, BRD2, BRINP2, BST2, BTK, C2,
C2orf76, C3orf18, C4orf33, CACNG1, CAMK1D, CAPN6, CARD16, CARD8, CASP1, CASP10, CASP8, CAV2, CCDC134, CCHCR1, CCL1, CCL11, CCL13, CCL2, CCL23, CCL24, CCL26, CCL3, CCL3L1, CCL3L3, CCL4,
CCL4L2, CCL5, CCL7, CCL8, CCND1, CCNT1, CCR1, CCR2, CCR3, CCR5, CCR6, CCR7, CCR9, CCRL2, CD14, CD209, CD4, CD83, CDC123, CDC42, CDKAL1, CDKN2A, CDKN2B, CEL, CETP,
CFB, CFLAR, CFTR, CHUK, CLDND1, CLEC4M, CLEC7A, CLN3, CLNS1A, CNOT1, COG2, COG3, COG4, COMT, CR1, CRABP2, CRIPAK, CRTC2, CRTC3, CSK, CSPP1, CTDP1, CTLA4, CTSG, CUL5,
CX3CL1, CX3CR1, CXCL10, CXCL11, CXCL12, CXCL13, CXCL14, CXCL2, CXCL3, CXCL8, CXCR2, CXCR4, CXCR5, CXCR6, CYBB, CYLC1, CYP11A1, CYP11B1, CYP11B2, CYP17A1, CYP19A1, CYP1A1, CYP1A2, CYP1B1, CYP20A1,
CYP24A1, CYP27B1, CYP2A13, CYP2A6, CYP2A7, CYP2B6, CYP2C18, CYP2C19, CYP2C8, CYP2C9, CYP2D6, CYP2D7, CYP2E1, CYP2F1, CYP2R1, CYP2S1, CYP39A1, CYP3A4, CYP3A43, CYP3A5, CYP3A7, CYP4B1, CYP4F11, CYP4F12, CYP4F2,
CYP4F3, CYP4F8, CYP4V2, CYP4Z1, CYP51A1, CYP7A1, CYP8B1, DCAF1, DDOST, DDX10, DDX39B, DDX3X, DDX53, DDX55, DEF6, DEFA3, DEFA4, DEFA5, DEFA6, DEFA7P, DEFB1, DEFB103B, DEFB104A, DEFB105A, DEFB106A,
DEFB107B, DEFB108B, DEFB4A, DEPDC5, DHCR7, DHX33, DIMT1, DMXL1, DNAJB1, DNAL1, DOCK7, DOK6, DPM1, DRD1, DRD2, DRD3, DUOX1, DUOX2, DUOXA1, DYRK1A, DYSF, ECI2, EDN1, EDNRA, EDNRB,
EFHC2, EGF, EGFR, EIF3H, ELOA, EPS8, ERAP1, ERAP2, ERCC3, ERI2, ERP27, ESR1, ESR2, ETF1, ETHE1, EXOSC3, EXOSC5, EXT2, FADD, FAM228B, FAM50B, FAM76B, FAS, FASLG, FBH1,
FBXO21, FBXW11, FCGR2A, FCGR2B, FCGR3A, FCGR3B, FER1L6, FGD6, FGR, FHL3, FKBP5, FLII, FLJ46026, FLJ90680, FNTA, FPR1, FTO, FUT2, FYN, GABARAP, GAPVD1, GC, GCH1, GCK, GCKR,
GCLC, GEMIN2, GML, GNB3, GNLY, GOLPH3, GOSR2, GPSM2, GPX6, GRTP1, GSTM1, GSTT1, H3-3A, HAVCR1, HAVCR2, HBB, HCK, HCP5, HEATR1, HFE, HGS, HHEX, HIBCH, HIP1R, HLA-A,
HLA-B, HLA-C, HLA-DMA, HLA-DMB, HLA-DOA, HLA-DPA1, HLA-DPB1, HLA-DQA1, HLA-DQB1, HLA-DQB2, HLA-DRA, HLA-DRB1, HLA-DRB3, HLA-DRB4, HLA-DRB5, HLA-E, HLA-F, HLA-G, HLA-H, HLA-W, HNF1B, HNRNPF, HP, HPN-AS1, HSP90AA1,
HTATSF1, HTR2A, HUWE1, ICAM1, ICAM5, IDH1, IFNA1, IFNG, IFNGR1, IFNL3, IFNL4, IFNLR1, IGF2, IGF2BP2, IGHG1, IGHG2, IGHG3, IGHMBP2, IGHV1OR21-1, IGKC, IKBKB, IKBKG, IL10, IL10RA, IL10RB,
IL12B, IL13, IL17A, IL17C, IL18, IL19, IL1A, IL1B, IL1R1, IL1R2, IL1RN, IL2, IL20, IL24, IL2RB, IL4, IL4R, IL6, IL7, IL7R, INTS7, IQUB, IRAK1, IRAK2, IRAK4,
IRF1, IRF4, IRF6, ITPA, ITPKA, JAK1, JAZF1, KARS1, KAT2A, KBTBD7, KCNIP3, KCNJ11, KCNK9, KCNQ1, KCNS1, KDM4D, KDM7A, KEL, KIF3C, KIR2DL1, KIR2DL2, KIR2DL3, KIR2DL4, KIR2DL5A, KIR2DL5B,
KIR2DP1, KIR2DS1, KIR2DS2, KIR2DS3, KIR2DS4, KIR2DS5, KIR3DL1, KIR3DL2, KIR3DL3, KIR3DP1, KIR3DS1, KLHDC2, KLHL1, KLRC2, KMT5B, KRABD5, KRAS, KTN1, LAPTM5, LARS1, LBP, LCK, LCP2, LDLR, LEFTY1,
LEP, LEPR, LGR5, LILRB1, LIPC, LIPG, LNX2, LPA, LPL, LRIF1, LRRC8D, LSM3, LY6D, LYN, LYPD4, MAGI3, MAP4, MAPK1, MAPK10, MAPK11, MAPK13, MAPK14, MAPK8, MAPK9, MASP2,
MBL2, MCL1, MDN1, MED14, MED28, MED4, MED6, MED7, MGAT1, MIAT, MICA, MICB, MID1IP1, MKRN2, MMADHC, MMD, MMP7, MN1, MND1, MOS, MPHOSPH6, MR1, MTHFR, MTNR1B, MTTP,
MX1, MYD88, NAT2, NCF2, NCF4, NCOR2, NDUFB7, NF2, NFKB1, NFKB2, NFKBIA, NFKBIB, NFKBIE, NGFR, NGLY1, NIPSNAP2, NIPSNAP3B, NLRC4, NLRP1, NLRP3, NMT1, NOS1, NOS2, NOS3, NOTCH2,
NOX1, NOX3, NOX4, NOX5, NR0B2, NR1I2, NR1I3, NR3C1, NRAS, NT5C2, NT5DC1, NTRK2, NUP107, NUP133, NUP153, NUP155, NUP160, NUP85, OAS1, OPRM1, OR12D3, OR14J1, OR2B6, OR5V1, OSMR,
OTUD3, P2RY1, P2RY2, PAK1, PAK2, PANK1, PCDH11X, PDCD1, PDE7B, PDIA6, PHF12, PHF3, PIGH, PIGK, PIGY, PIK3CA, PIK3CB, PIK3CD, PIK3CG, PIK3R1, PIK3R5, PIP5K1C, PKD1L2, PKNOX1, PLA2G2A,
PLA2G2D, PLA2G2E, PLA2G2F, PLA2G3, PLA2G4A, PLA2G4B, PLA2G4C, PLCB1, PLCB2, PLCB3, PLCB4, PLCD1, PLCD3, PLCD4, PLCE1, PLCG1, PLCG2, PLEKHA3, PLOD3, PM20D1, PNPLA3, PNRC1, POLG, POLR1H, POLR3A,
POLR3F, PON1, POSTN, POU1F1, PPARD, PPARG, PPIA, PPIB, PPP2R2A, PRDM14, PRDM7, PRF1, PRKX, PROX1, PRP4K, PRR23E, PRRC2A, PSD3, PSIP1, PSME2, PTK2, PTK2B, PTPRC, PURA, RAB1B,
RAB28, RAB2A, RAB6A, RAB6B, RAB6C, RABEPK, RAC1, RAC2, RANBP1, RANBP2, RAP1B, RAPGEF1, RBP4, RELA, RETN, RGP1, RHOA, RHOC, RHOG, RIMS4, RNF170, RNF26, RNF39, ROCK1, ROCK2,
RPL11, RPL32P3, RPS6KA6, RPTN, RRAGB, RREB1, RSL1D1, RTN2, RUSC2, RXRG, RYR3, SAMHD1, SCAP, SCARB1, SCFD1, SDC1, SDCCAG8, SEC14L1, SERPINA1, SERTAD1, SESTD1, SFT2D1, SLAIN2, SLC10A1, SLC10A2,
SLC11A1, SLC13A1, SLC15A1, SLC15A2, SLC16A1, SLC19A1, SLC22A1, SLC22A11, SLC22A2, SLC22A3, SLC22A4, SLC22A5, SLC22A6, SLC22A7, SLC22A8, SLC22A9, SLC26A4, SLC26A7, SLC28A1, SLC28A2, SLC28A3, SLC29A1, SLC29A2, SLC29A3, SLC29A4,
SLC30A8, SLC39A7, SLC40A1, SLC44A4, SLC46A1, SLC5A6, SLC6A3, SLC6A4, SLC7A5, SLC7A7, SLCO1A2, SLCO1B1, SLCO1B3, SLCO1C1, SLCO2A1, SLCO2B1, SLCO3A1, SLCO4A1, SLCO5A1, SMAD3, SMARCB1, SMIM29, SNHG32, SOCS3, SOWAHA,
SP110, SPAST, SPATA31G1, SPATS2L, SPCS3, SPINK1, SPP1, SPTAN1, SPTBN1, SRC, SSB, ST3GAL5, STAC2, STARD3NL, STT3A, STX5, STXBP3, SULF1, SULT1A1, SULT1A2, SULT1B1, SULT1C2, SULT1C3, SULT1C4, SULT1E1,
SULT2A1, SULT2B1, SULT4A1, TAOK1, TAP1, TAP2, TBC1D32, TCF7L2, TCP11L1, TFAP4, TFDP2, TFE3, TGFB1, THADA, THAP3, THOC2, TIAM2, TIMD4, TIMM8A, TIRAP, TLR1, TLR2, TLR3, TLR4, TLR5,
TLR6, TLR7, TLR8, TLR9, TM9SF2, TMED2, TMEM132C, TMEM163, TMEM181, TMTC1, TNF, TNFRSF10A, TNFRSF10B, TNFRSF8, TNFSF10, TNPO3, TNXB, TOMM70, TOR2A, TP53, TPT1P8, TRAF1, TRAF2, TRAF3, TRAF4,
TRAF5, TRAF6, TRAPPC1, TRAPPC8, TREX1, TRIB1, TRIM22, TRIM5, TRIM55, TRIM58, TRMT5, TSPAN8, TUBAL3, TUBGCP6, TYMS, UBQLN4, UBQLN4P1, UGT1A1, UGT1A9, UGT2B7, USP26, USP6, VCAM1, VDR, VEGFA,
VPS53, VWC2L, WDTC1, WFS1, WHR1, WNK1, WNT1, XKR4, YES1, YPEL2, YTHDC2, YWHAE, ZAP70, ZBED11, ZBTB2, ZDHHC20P2, ZKSCAN8, ZNF12, ZNF165, ZNF182, ZNF354A, ZNF436, ZNF512B, ZNF536, ZNF785,
ZNF791, ZNF831, ZSCAN12, ZSCAN23, ZSCAN31

Set: HIV Infections
